HSF4 (heat shock transcription factor 4)
Homo sapiens, GTRD 20.06

Method: at least one ChIP-seq meta-cluster of the factor in the promoter, -1000 to +100 bp from the transcription start site

Bound genes (26):
AL360012.1, AP000769.2, ENSG00000237021, ENSG00000282988, EPM2AIP1, H2AC20, H2AC7, H2AC8, H2BC21, H2BC7, H2BC8, H2BC9, H3C7, H4C16, H4C2, H4C3, H4C8, MALAT1, MLH1, NPM1, RNU11, RNU2-2, RNU5A-1, RNU5B-1, TSPYL4,
WDR74
